# regulation of peroxisome organization (GO:1900063)

Organism: Mus musculus
Source: miEAA, GO Annotations indirect mature

microRNAs (21):
- mmu-miR-1187
- mmu-miR-1198-5p
- mmu-miR-15a-5p
- mmu-miR-17-5p
- mmu-miR-1b-5p
- mmu-miR-26a-5p
- mmu-miR-329-3p
- mmu-miR-34b-5p
- mmu-miR-362-3p
- mmu-miR-362-5p
- mmu-miR-466a-5p
- mmu-miR-466d-5p
- mmu-miR-466e-5p
- mmu-miR-466f-3p
- mmu-miR-466i-3p
- mmu-miR-466i-5p
- mmu-miR-466k
- mmu-miR-466l-5p
- mmu-miR-466p-5p
- mmu-miR-467f
- mmu-miR-511-3p
